normal transcriptional response to pheromone
Schizosaccharomyces pombe, PomBase single-locus phenotype annotations

A conjugation phenotype in which regulation of transcription in response to mating pheromone is normal (i.e. indistinguishable from wild type).

Identifier: FYPO:0004600
Synonyms: normal regulation of transcription from RNA polymerase II promoter by pheromones
Parent terms: is a normal cellular process

Genes whose perturbation gives this phenotype (5):
- cpc2 (40S ribosomal protein RACK1): cpc2+ (wild_type, Overexpression, reporter gene assay) PMID:23843946
- gid7 (WD repeat-containing protein): gid7+ (wild_type, Overexpression, reporter gene assay) PMID:16884933
- git5 (G protein beta subunit Git5): git5delta (deletion, reporter gene assay) PMID:16884933
- rga3 (Rho-type GTPase-activating protein Rga3): rga3delta (deletion, reporter gene assay) PMID:30279276
- sxa1 (aspartic protease Sxa1): sxa1delta (deletion, reporter gene assay) PMID:9191273
